# response to cobalt ion

Organism: Escherichia coli K-12
Source: Gene Ontology annotations
Aspect: biological process
Evidence codes: IBA biological aspect of ancestor; IEP expression pattern; IMP mutant phenotype

Any process that results in a change in state or activity of a cell or an organism (in terms of movement, secretion, enzyme production, gene expression, etc.) as a result of a cobalt ion (Co2+) stimulus.

Genes annotated directly (2):
- rcnB (periplasmic protein involved in Ni/Co export): acts upstream of or within, IEP PMID:21665978; IMP PMID:21665978
- rcnA (Ni(2(+))/Co(2(+)) exporter): involved in, IEP PMID:15805538; IEP PMID:21040754; IBA

Identifier: GO:0032025
Parent terms: is a response to metal ion
